GO term: protein metabolic process
Species: Candidozyma auris
Database: Gene Ontology annotations
Description: The chemical reactions and pathways involving a protein. Includes protein modification.
Identifier: GO:0019538
Synonyms: cellular protein metabolic process; cellular protein metabolism; protein metabolic process and modification; protein metabolism; protein metabolism and modification
Parent terms: is a macromolecule metabolic process; is a primary metabolic process
Child terms with annotated genes: translation (342); proteolysis (124); glycoprotein metabolic process (44); protein repair (1); protein catabolic process (96); protein modification process (276); lipoprotein metabolic process (1); prosthetic group metabolic process (2); protein maturation (84); protein biosynthetic process (342)
Aspect: biological process
Further genes annotated only to more specific terms: 943
Evidence codes: IEA electronic annotation

Genes annotated directly (1):
- CJI97_000476: acts upstream of or within, IEA
